# Highly expressed in Smooth muscle cell aorta

Organism: Mus musculus
Source: miEAA, Cellular miRNAome Highly expressed mature

microRNAs (10):
mmu-let-7c-5p, mmu-let-7f-5p, mmu-let-7i-5p, mmu-miR-100-5p, mmu-miR-125b-5p, mmu-miR-199a-3p, mmu-miR-21a-5p, mmu-miR-22-3p, mmu-miR-26a-5p, mmu-miR-27a-3p
